NDUFA12 (Homo sapiens): relations recorded in curated interaction databases

NDUFA12 interacts with AAK1 (BioGRID) [PMID 36736316]; AARS2 (BioGRID) [PMID 34079125]; ABCD1 (BioGRID) [PMID 22939629]; ACAD9 (BioGRID) [PMID 32877691]; APOOL (IntAct/BioGRID) [PMID 24344204]; AQP3 (BioGRID) [PMID 33961781]; ATAD3A (IntAct) [PMID 22453275]; ATP1B1 (BioGRID) [PMID 26344197]; ATP1B3 (BioGRID) [PMID 26344197]; ATP5F1B (BioGRID) [PMID 22939629]; ATP5F1C (BioGRID) [PMID 22939629]; ATP5PD (BioGRID) [PMID 22939629]; AUH (BioGRID) [PMID 32877691]; AURKAIP1 (IntAct/BioGRID) [PMID 29568061]; BAD (IntAct/BioGRID) [PMID 24344204]; BAIAP2 (BioGRID) [PMID 35271311]; BMP2K (BioGRID) [PMID 36736316]; BSG (BioGRID) [PMID 34709727]; C15orf48 (BioGRID) [PMID 27499296]; C1QBP (BioGRID) [PMID 32877691]; C3AR1 (IntAct/BioGRID) [PMID 28514442]; C8orf82 (BioGRID) [PMID 32877691]; CCDC90B (BioGRID) [PMID 32877691]; CFTR (IntAct) [PMID 36012204]; CHCHD1 (BioGRID) [PMID 32877691].
NDUFA12 interacts with CISD1 (BioGRID) [PMID 26344197]; CLEC16A (BioGRID) [PMID 36538041]; CLPP (BioGRID) [PMID 31056398, 32628020]; COX15 (BioGRID) [PMID 22939629, 32877691]; COX6C (IntAct/BioGRID) [PMID 24344204]; COX8A (BioGRID) [PMID 34079125]; CRELD1 (BioGRID) [PMID 33961781]; CRYZ (BioGRID) [PMID 32877691]; CS (BioGRID) [PMID 32877691, 34079125]; CYB5B (BioGRID) [PMID 31536960]; CYC1 (BioGRID) [PMID 22939629]; CYP2J2 (BioGRID) [PMID 33961781]; DDX28 (BioGRID) [PMID 32877691]; DDX39A (BioGRID) [PMID 32393512]; DHX30 (BioGRID) [PMID 32877691]; DNAJA3 (BioGRID) [PMID 33957083]; DNAJC15 (BioGRID) [PMID 33957083]; DNAJC19 (BioGRID) [PMID 33957083]; DNAJC28 (BioGRID) [PMID 33957083]; DNAJC30 (BioGRID) [PMID 33961781]; E2F4 (BioGRID) [PMID 35253629]; EMP3 (BioGRID) [PMID 33961781]; ERLIN1 (BioGRID) [PMID 22939629]; ESR1 (IntAct/BioGRID) [PMID 31527615]; ESR2 (BioGRID) [PMID 29509190].
NDUFA12 interacts with EXD2 (BioGRID) [PMID 32877691]; EXTL3 (BioGRID) [PMID 33961781]; FASTKD2 (BioGRID) [PMID 32877691]; FASTKD3 (BioGRID) [PMID 32877691]; FASTKD5 (BioGRID) [PMID 32877691]; FHIP2B (IntAct) [PMID 34882091]; FOXA1 (BioGRID) [PMID 30572598]; GALNT6 (IntAct/BioGRID) [PMID 28514442, 33961781]; GATD3 (BioGRID) [PMID 32877691]; GDPD5 (IntAct/BioGRID) [PMID 28514442, 33961781]; GFM1 (BioGRID) [PMID 32877691]; GFM2 (BioGRID) [PMID 32877691]; GJA8 (BioGRID) [PMID 33961781]; GOLT1B (IntAct/BioGRID) [PMID 26496610]; GPIHBP1 (BioGRID) [PMID 33961781]; GPR107 (IntAct/BioGRID) [PMID 28514442]; GRSF1 (BioGRID) [PMID 29395067, 32877691]; HEXIM1 (BioGRID) [PMID 29845934]; HINT2 (BioGRID) [PMID 32877691]; HLA-DQB1 (BioGRID) [PMID 33961781]; HLA-DRB1 (BioGRID) [PMID 33961781]; HSCB (IntAct/BioGRID) [PMID 28380382, 33957083]; HSPA9 (BioGRID) [PMID 33957083]; HSPD1 (IntAct/BioGRID) [PMID 29568061]; HTRA2 (IntAct/BioGRID) [PMID 31617661].
NDUFA12 interacts with IL1R2 (IntAct/BioGRID) [PMID 28514442, 33961781]; IMMP1L (IntAct/BioGRID) [PMID 31617661]; IMMP2L (IntAct/BioGRID) [PMID 31617661]; IMMT (IntAct/BioGRID) [PMID 24344204]; INS (BioGRID) [PMID 32457219]; LMBR1L (BioGRID) [PMID 31073040]; LONP1 (BioGRID) [PMID 32877691]; LRPPRC (BioGRID) [PMID 32877691]; MCU (BioGRID) [PMID 32877691]; MCUB (BioGRID) [PMID 32877691]; MCUR1 (BioGRID) [PMID 32877691]; MDH2 (BioGRID) [PMID 32877691]; MDM2 (IntAct) [PMID 20195357]; METTL15 (BioGRID) [PMID 32877691]; METTL17 (BioGRID) [PMID 32877691]; MGST3 (IntAct) [PMID 29568061]; MMGT1 (IntAct/BioGRID) [PMID 22939629, 26496610]; MPV17 (BioGRID) [PMID 22939629]; MRM1 (BioGRID) [PMID 29568061]; MRPL11 (BioGRID) [PMID 32877691]; MRPL15 (BioGRID) [PMID 22939629]; MRPL58 (BioGRID) [PMID 32877691]; MRPS12 (BioGRID) [PMID 32877691]; MRPS26 (BioGRID) [PMID 32877691]; MRRF (BioGRID) [PMID 32877691].
NDUFA12 interacts with MT-ND1 (IntAct/BioGRID) [PMID 19688755, 24344204]; MT-ND4 (IntAct) [PMID 19688755]; MT-ND5 (IntAct/BioGRID) [PMID 24344204, 33961781]; MTCH2 (BioGRID) [PMID 26344197]; MTERF3 (BioGRID) [PMID 32877691]; MTG1 (BioGRID) [PMID 32877691]; MTG2 (BioGRID) [PMID 32877691]; MTIF2 (BioGRID) [PMID 32877691]; MTIF3 (BioGRID) [PMID 32877691]; MTNAP1 (BioGRID) [PMID 32877691]; MTRES1 (BioGRID) [PMID 32877691]; MTRF1 (BioGRID) [PMID 32877691]; MTRF1L (BioGRID) [PMID 32877691]; MTRFR (BioGRID) [PMID 32877691]; MYO15B (BioGRID) [PMID 32296183]; NDUFA1 (BioGRID) [PMID 33961781]; NDUFA10 (IntAct/BioGRID) [PMID 19688755, 26344197]; NDUFA11 (IntAct/BioGRID) [PMID 19688755, 24344204]; NDUFA13 (IntAct/BioGRID) [PMID 19688755, 24344204, 28514442, 33961781]; NDUFA2 (IntAct/BioGRID) [PMID 19688755, 22939629, 24344204]; NDUFA4 (IntAct/BioGRID) [PMID 19688755, 24344204, 27499296]; NDUFA5 (IntAct/BioGRID) [PMID 19688755, 24344204]; NDUFA6 (IntAct/BioGRID) [PMID 12611891, 19688755, 24344204, 26344197]; NDUFA7 (IntAct/BioGRID) [PMID 19688755, 24344204, 33961781]; NDUFA8 (IntAct/BioGRID) [PMID 19688755, 26186194, 28514442, 33961781].
NDUFA12 interacts with NDUFA9 (IntAct/BioGRID) [PMID 19688755, 22939629, 24344204, 33961781]; NDUFAF1 (IntAct/BioGRID) [PMID 24344204]; NDUFB10 (IntAct/BioGRID) [PMID 19688755, 24344204, 31536960]; NDUFB11 (IntAct/BioGRID) [PMID 19688755, 24344204, 28514442, 33961781]; NDUFB3 (IntAct/BioGRID) [PMID 19688755, 24344204, 33961781]; NDUFB4 (IntAct/BioGRID) [PMID 24344204]; NDUFB5 (IntAct/BioGRID) [PMID 19688755, 24344204, 33961781]; NDUFB6 (IntAct/BioGRID) [PMID 24344204]; NDUFB7 (IntAct/BioGRID) [PMID 19688755, 24344204, 33961781]; NDUFB8 (IntAct/BioGRID) [PMID 19688755, 24344204, 33961781]; NDUFB9 (IntAct/BioGRID) [PMID 19688755, 22939629, 24344204, 26344197, 33961781]; NDUFC2 (IntAct/BioGRID) [PMID 19688755, 33961781]; NDUFS1 (IntAct/BioGRID) [PMID 19688755, 22939629, 24344204]; NDUFS2 (IntAct/BioGRID) [PMID 19688755, 24344204]; NDUFS3 (IntAct/BioGRID) [PMID 19688755, 24344204, 26186194, 26344197, 27499296, 28514442 and 1 more]; NDUFS4 (IntAct/BioGRID) [PMID 19688755, 22939629, 24344204, 33961781]; NDUFS5 (IntAct/BioGRID) [PMID 19688755, 24344204, 33961781]; NDUFS6 (IntAct/BioGRID) [PMID 19688755, 24344204, 28514442, 33961781]; NDUFS7 (IntAct/BioGRID) [PMID 19688755, 24344204, 28514442, 33961781]; NDUFS8 (IntAct/BioGRID) [PMID 19688755, 24344204, 26344197]; NDUFV1 (IntAct/BioGRID) [PMID 19688755, 24344204]; NDUFV2 (IntAct/BioGRID) [PMID 19688755, 24344204, 33961781]; NDUFV3 (IntAct/BioGRID) [PMID 19688755, 24344204, 33961781]; NGRN (BioGRID) [PMID 32877691]; NRP1 (BioGRID) [PMID 34709727].
NDUFA12 interacts with NTNG1 (BioGRID) [PMID 33961781]; OMA1 (IntAct/BioGRID) [PMID 31617661]; OTC (BioGRID) [PMID 32877691]; OTULINL (BioGRID) [PMID 31056421]; PARL (IntAct/BioGRID) [PMID 31617661]; PDHA1 (BioGRID) [PMID 34079125]; PDK1 (IntAct/BioGRID) [PMID 29568061]; PLEKHA4 (BioGRID) [PMID 31091453]; PMPCA (BioGRID) [PMID 32877691]; PMPCB (BioGRID) [PMID 32877691]; RHOG (BioGRID) [PMID 31871319]; RMND1 (BioGRID) [PMID 32877691]; RPN1 (BioGRID) [PMID 26344197]; RPUSD3 (BioGRID) [PMID 32877691]; RPUSD4 (BioGRID) [PMID 32877691]; SDHB (BioGRID) [PMID 26344197]; SLC22A4 (BioGRID) [PMID 33961781]; SLC25A3 (BioGRID) [PMID 26344197]; SLC25A51 (BioGRID) [PMID 32877691]; SLIRP (BioGRID) [PMID 32877691]; SSBP1 (BioGRID) [PMID 32877691]; SURF1 (BioGRID) [PMID 22939629, 32877691]; SYT4 (IntAct/BioGRID) [PMID 32296183]; TACO1 (BioGRID) [PMID 32877691]; TAF1 (BIND) [PMID 12808131].
NDUFA12 interacts with TBRG4 (BioGRID) [PMID 32877691]; TEFM (BioGRID) [PMID 32877691]; TFAM (BioGRID) [PMID 32877691]; TIMMDC1 (IntAct/BioGRID) [PMID 24344204]; TMED8 (IntAct/BioGRID) [PMID 32296183]; TMEM70 (BioGRID) [PMID 32877691]; TOMM22 (BioGRID) [PMID 22939629]; TRMT1 (IntAct/BioGRID) [PMID 28514442]; TRMT61B (IntAct/BioGRID) [PMID 29568061]; TRUB2 (BioGRID) [PMID 32877691]; TSFM (BioGRID) [PMID 32877691]; TSHZ2 (BioGRID) [PMID 33961781]; TUFM (BioGRID) [PMID 32877691]; UQCRB (BioGRID) [PMID 26344197]; UQCRC1 (IntAct/BioGRID) [PMID 24344204]; UQCRC2 (BioGRID) [PMID 26344197]; UQCRFS1 (IntAct/BioGRID) [PMID 24344204]; UQCRH (IntAct/BioGRID) [PMID 24344204]; VAPA (IntAct/BioGRID) [PMID 26496610]; VAPB (IntAct/BioGRID) [PMID 28514442, 33961781]; VDAC2 (BioGRID) [PMID 26344197]; VWA8 (BioGRID) [PMID 32877691]; WIF1 (BioGRID) [PMID 33961781]; YBEY (IntAct/BioGRID) [PMID 28514442]; YIPF3 (IntAct/BioGRID) [PMID 28514442, 33961781].
NDUFA12 interacts with ZNF768 (IntAct/BioGRID) [PMID 21900206]; ZRANB1 (BioGRID) [PMID 35944360].
NDUFA12 is affected by FAD (IntAct) [PMID 14681455, 16756485, 16828051, 24344204, 30030361]; FMN(3-) (IntAct) [PMID 14681455, 16756485, 16828051, 24344204, 30030361]; Fe2S2 iron-sulfur cluster (IntAct) [PMID 14681455, 16756485, 16828051, 24344204, 30030361]; Fe4S4 iron-sulfur cluster (IntAct) [PMID 14681455, 16756485, 16828051, 24344204, 30030361]; iron-sulfur cluster (IntAct) [PMID 14681455, 16756485, 16828051, 24344204, 30030361].
NDUFA12 is in a complex with MT-ND1 (IntAct/CORUM) [PMID 12611891, 14681455, 16756485, 16828051, 24344204, 30030361]; MT-ND2 (IntAct/CORUM) [PMID 12611891, 14681455, 16756485, 16828051, 24344204, 30030361]; MT-ND3 (IntAct/CORUM) [PMID 12611891, 14681455, 16756485, 16828051, 24344204, 30030361]; MT-ND4 (IntAct) [PMID 14681455, 16756485, 16828051, 24344204, 30030361]; MT-ND4L (IntAct/CORUM) [PMID 12611891, 14681455, 16756485, 16828051, 24344204, 30030361]; MT-ND5 (IntAct/CORUM) [PMID 12611891, 14681455, 16756485, 16828051, 24344204, 30030361]; MT-ND6 (IntAct/CORUM) [PMID 12611891, 14681455, 16756485, 16828051, 24344204, 30030361]; NDUFA1 (IntAct/CORUM) [PMID 12611891, 14681455, 16756485, 16828051, 24344204, 30030361]; NDUFA10 (IntAct/CORUM) [PMID 12611891, 14681455, 16756485, 16828051, 24344204, 30030361]; NDUFA11 (IntAct/CORUM) [PMID 12611891, 14681455, 15317750, 16756485, 16828051, 24344204 and 1 more]; NDUFA13 (IntAct/CORUM) [PMID 12611891, 14681455, 15317750, 16756485, 16828051, 24344204 and 1 more]; NDUFA2 (IntAct/CORUM) [PMID 12611891, 14681455, 15317750, 16756485, 16828051, 24344204 and 1 more]; NDUFA3 (IntAct/CORUM) [PMID 12611891, 14681455, 16756485, 16828051, 24344204, 30030361]; NDUFA4 (CORUM) [PMID 12611891]; NDUFA5 (IntAct/CORUM) [PMID 12611891, 14681455, 15317750, 16756485, 16828051, 24344204 and 1 more]; NDUFA6 (IntAct/CORUM) [PMID 12611891, 14681455, 16756485, 16828051, 24344204, 30030361]; NDUFA7 (IntAct/CORUM) [PMID 12611891, 14681455, 15317750, 16756485, 16828051, 24344204 and 1 more]; NDUFA8 (IntAct/CORUM) [PMID 12611891, 14681455, 16756485, 16828051, 24344204, 30030361]; NDUFA9 (IntAct/CORUM) [PMID 12611891, 14681455, 16756485, 16828051, 24344204, 30030361]; NDUFAB1 (IntAct/CORUM) [PMID 12611891, 14681455, 16756485, 16828051, 24344204, 30030361]; NDUFB1 (IntAct/CORUM) [PMID 12611891, 14681455, 16756485, 16828051, 24344204, 30030361]; NDUFB10 (IntAct/CORUM) [PMID 12611891, 14681455, 16756485, 16828051, 24344204, 30030361]; NDUFB11 (IntAct/CORUM) [PMID 12611891, 14681455, 16756485, 16828051, 24344204, 30030361]; NDUFB2 (IntAct/CORUM) [PMID 12611891, 14681455, 16756485, 16828051, 24344204, 30030361]; NDUFB3 (IntAct/CORUM) [PMID 12611891, 14681455, 16756485, 16828051, 24344204, 30030361].
NDUFA12 is in a complex with NDUFB4 (IntAct/CORUM) [PMID 12611891, 14681455, 16756485, 16828051, 24344204, 30030361]; NDUFB5 (IntAct/CORUM) [PMID 12611891, 14681455, 16756485, 16828051, 24344204, 30030361]; NDUFB6 (IntAct/CORUM) [PMID 12611891, 14681455, 16756485, 16828051, 24344204, 30030361]; NDUFB7 (IntAct/CORUM) [PMID 12611891, 14681455, 16756485, 16828051, 24344204, 30030361]; NDUFB8 (IntAct/CORUM) [PMID 12611891, 14681455, 16756485, 16828051, 24344204, 30030361]; NDUFB9 (IntAct/CORUM) [PMID 12611891, 14681455, 16756485, 16828051, 24344204, 30030361]; NDUFC1 (IntAct/CORUM) [PMID 12611891, 14681455, 16756485, 16828051, 24344204, 30030361]; NDUFC2 (IntAct/CORUM) [PMID 12611891, 14681455, 16756485, 16828051, 24344204, 30030361]; NDUFS1 (IntAct/CORUM) [PMID 12611891, 14681455, 15317750, 16756485, 16828051, 24344204 and 1 more]; NDUFS2 (IntAct/CORUM) [PMID 12611891, 14681455, 15317750, 16756485, 16828051, 24344204 and 1 more]; NDUFS3 (IntAct/CORUM) [PMID 12611891, 14681455, 15317750, 16756485, 16828051, 24344204 and 1 more]; NDUFS4 (IntAct/CORUM) [PMID 12611891, 14681455, 15317750, 16756485, 16828051, 24344204 and 1 more]; NDUFS5 (IntAct/CORUM) [PMID 12611891, 14681455, 16756485, 16828051, 24344204, 30030361]; NDUFS6 (IntAct/CORUM) [PMID 12611891, 14681455, 15317750, 16756485, 16828051, 24344204 and 1 more]; NDUFS7 (IntAct/CORUM) [PMID 12611891, 14681455, 15317750, 16756485, 16828051, 24344204 and 1 more]; NDUFS8 (IntAct/CORUM) [PMID 12611891, 14681455, 15317750, 16756485, 16828051, 24344204 and 1 more]; NDUFV1 (IntAct/CORUM) [PMID 12611891, 14681455, 15317750, 16756485, 16828051, 24344204 and 1 more]; NDUFV2 (IntAct/CORUM) [PMID 12611891, 14681455, 15317750, 16756485, 16828051, 24344204 and 1 more]; NDUFV3 (IntAct/CORUM) [PMID 12611891, 14681455, 15317750, 16756485, 16828051, 24344204 and 1 more].